Organism: Mus musculus
Source: Rat Genome Database disease ontology annotations
Evidence codes: IAGP association of genotype and phenotype; ISO sequence orthology

Genes annotated directly (3):
- Cacna1e (calcium channel, voltage-dependent, R type, alpha 1E subunit): ISO from ClinVar PMID:17660294
- Grhl3 (grainyhead like transcription factor 3): IAGP from MouseDO
- Irf6 (interferon regulatory factor 6): IAGP from MouseDO; ISO from ClinVar PMID:12219090; ISO from CTD PMID:16211254

Further genes annotated to more specific terms (1):
Cfap57

Disease: Van der Woude syndrome
A syndrome characterized by the combination of lower lip pits, cleft lip with or without cleft palate and cleft palate alone.
Identifier: DOID:0060239
Synonyms: Cleft lip and-or palate with mucous cysts of lower lip; Lip pit syndrome; LPS; PIT; VDWS
Parent terms: is a syndrome; is a cleft palate; is a Cysts; is a Multiple Abnormalities; is a cleft lip
Child terms with annotated genes: Van der Woude Syndrome 2 (2); Van der Woude Syndrome 1 (3)
